# primary autosomal recessive microcephaly 14

Organism: Rattus norvegicus
Source: Rat Genome Database disease ontology annotations
Evidence codes: ISO sequence orthology

A primary autosomal recessive microcephaly that has material basis in homozygous or compound heterozygous mutation in the SASS6 gene on chromosome 1p21.

Genes annotated directly (1):
- Sass6 (SAS-6 centriolar assembly protein): ISO from OMIM; ISO from ClinVar PMID:25741868

Identifier: DOID:0070279
Synonyms: MCPH14; SASS6-RELATED CONDITION
Parent terms: is a autosomal recessive primary microcephaly
